# t64-ovaries_female_4w

Organism: Rattus norvegicus (genes given as human orthologs)
Source: Harmonizome dataset MoTrPAC Rat Endurance Exercise Training
Set type: tissue sample
Association: gene-tissue sample association by differential expression of gene across tissue samples
Measurement: gene expression by RNA-seq

rat tissue sample identified by [tissue]_[sex]_[age in weeks] (Molecular Transducers of Physical Activity Consortium)

High expression (195):
ADSS2, SNX10, DMRT2, COQ10B, KANSL2, SYT9, TMLHE, TLCD4, SNAP91, CNR1, RPH3AL, ETS2, TMEM182, DNAJC6, MOB4, DMBT1, FGF12, SSB, SLC6A6, CSE1L, EIF3E, GJD3, PSMB7, RNF19A, CLIC5,
HAT1, SMPD1, ERMP1, BRD8, XPO1, DLX5, PLEKHB2, CCT2, CYYR1, BCAP29, IFT52, ELAVL2, COBLL1, DNAJC7, PPP2R2A, PRPF40A, RAB2A, STXBP5L, SUMO1, ANO1, SLC4A11, SPTSSB, TRPM7, TM4SF1, DTX3L,
NAV3, KRIT1, SLC6A15, SPOCK1, KRT1, PPP1R16B, TRNT1, PSMA3, GLRX3, CDKAL1, FBXL3, AKR1B1, SLITRK1, PTCH1, IGFALS, UNC80, NSUN7, CPEB1, MSH2, G2E3, HERPUD1, EIF2AK2, TUT4, CNNM1, MBD1,
MED21, GTF2E2, CCT8, TFB2M, VPS35, NR1D2, EEF1B2, SUGT1, CTDSPL2, EMC4, MTO1, XRN2, RPL22L1, IFT74, IPO5, TMEM50B, GART, RIC3, ZMYM2, SLC24A4, ABCE1, BTF3, LRP6, APPBP2, NOMO1,
AKAP10, TMEM266, SSR3, PMPCA, ATAD1, EIF2S1, CROT, CCDC160, HSPA4, ALG11, KAT2B, NEFM, ATG13, DNAJA2, FAM110C, BMP5, HNRNPA3, SLC25A30, SERINC1, MX2, DLD, HAGH, SGCD, STAG1, NELL1,
RPUSD2, PNP, ACOT9, SLC35A5, SLC26A2, METTL5, OPCML, RAP1A, YWHAQ, TMEM38B, ADI1, POLR2D, SLC44A3, CEP44, PPP1R2, TXNL4B, DHX15, TMEM70, CUL3, INTS14, MARF1, FOXO1, RUFY4, OSGEP, CELF3,
WTAP, PAPSS2, ARL5A, MRPL21, RAB9A, HNRNPA1, TMCC3, TMEM41B, TBCE, FDFT1, MSL3, PCOLCE2, ADAMTS5, CALCRL, CFH, CNOT8, NPM1, DEK, DBP, TSPAN6, DUSP16, UBE2K, PPP3CB, PMPCB, SLC6A9,
NOL3, ANKMY2, HP, NIPBL, PCID2, PSMC6, CAPZA2, LRRTM4, NUCKS1, SKP1, BTF3L4, TM9SF2, TSFM, SNAPC5, SCN3A, RBFOX3, GAL3ST1, DENR, PPWD1, CCN6

Low expression (183):
HOXA1, MAP7D1, WWC3, ADAMTS14, ACTG1, PRR7, SLC22A17, PPFIA1, DHCR24, AQP3, SEMA3D, CHRNB4, PLCD1, TPST2, TTC22, AP2A1, MARCHF6, WNT10B, TRAPPC5, ANXA5, TBX18, ABCC4, ANO5, BMAL1, SLC12A6,
VSNL1, TP53I11, ZFAT, GAL3ST3, APOA1, JCHAIN, BAZ1A, REEP1, DACT2, PRR13, LIMS1, KIFC3, CAMK2B, PHYHIPL, IGF2R, COL4A2, ITGA8, STON1, AVPR1A, RHBDF2, EHBP1L1, ARMCX4, MATK, RIN3, TGFB1,
CDC42EP3, DUSP11, ACTR2, CYP1A1, CTSZ, LGMN, UBALD1, TNS3, DDR1, KCNIP1, TMEM59L, HLX, MZB1, GHDC, CPEB2, CDH26, TREML1, ATXN1, MGRN1, MARK4, ABCC8, ZFP36, CXCR4, VASP, DOCK9,
ATF7IP, SNAP25, EPHA5, TFEB, NOL4L, MYD88, CFP, VAV3, BCL2L2, CCL3, CDC42SE1, E2F3, SIRPA, BMF, LRCH4, IFNGR2, CD68, SIRT7, THBS2, ATXN2, KCNQ4, CEMIP, CPE, GRAMD1A, FGF9,
TIPARP, DAG1, DOHH, LST1, RNF149, ABCA7, DNAJC5, CNOT12, AK5, CAPG, UBE2G2, SYT3, KDM6B, ZHX2, CCDC184, BBS4, SLC20A2, SBNO2, DNM2, ACTB, ST3GAL5, MCC, ACTL10, ZNF423, HEXIM1,
ZBTB7A, TLE3, CDH22, DCLK2, PHRF1, GPAT3, ANKDD1A, METTL23, HOMER1, DGKG, SIPA1, MFGE8, RASGEF1C, UNC93B1, HCK, SEC24B, WIPF1, PTAFR, BHLHE40, FBXL19, MYO9B, ABHD12, SYT13, DRC10, OSGIN1,
HIVEP2, KIAA1217, SZRD1, TRPM5, PGS1, PLCB2, RNF212, KCNN4, ARPC2, STAT5B, LRRC25, DPP7, POLR1A, ABCA1, APBA1, POSTN, STX11, SYT11, UNC5A, ADAMTS4, BICRA, UCKL1, STAT3, MYH9, RAB27A,
TRAF3IP2, RNF41, RGCC, PPP1R9B, SPI1, PALLD, VIPR1, GRN
